InterPro Predicted Protein Domain Annotations
Organism: Homo sapiens
Source: Harmonizome
Protein domains predicted for gene products based on sequence similarity to known domain signatures

## P2Y purinoceptor 1
Genes: P2RY1

## CC chemokine receptor 3
Genes: CCR3

## D-ribose pyranase RbsD/L-fucose mutarotase FucU
Genes: FUOM

## ADF/Cofilin/Destrin
Genes: CFL1, CFL2, DSTN

## Btz domain
Genes: CASC3

## Prospero homeobox protein 1
Genes: PROX1, PROX2

## Protein of unknown function DUF4620
Genes: C11orf21

## Trefoil factor 1
Genes: TFF1

## TCL1/MTCP1
Genes: MTCP1, TCL1A, TCL1B

## Protein of unknown function DUF4499
Genes: TMEM254

## BRO1 domain
Genes: BROX, PDCD6IP, PTPN23, RHPN1, RHPN2

## Mucin-6
Genes: MUC6

## Sphingolipid delta4-desaturase
Genes: DEGS1, DEGS2

## Hermansky-Pudlak syndrome 3 protein
Genes: HPS3

## Carbonic anhydrase, CA3
Genes: CA3

## Relaxin receptor
Genes: RXFP1, RXFP2

## Protein of unknown function DUF1168
Genes: PRKRIP1

## AB-hydrolase YheT, putative
Genes: ABHD1, ABHD15, ABHD2, ABHD3

## Sec20
Genes: BNIP1

## Neuroligin 4
Genes: NLGN4X, NLGN4Y

## Hypermethylated in cancer 1 protein
Genes: HIC1

## Selenoprotein T
Genes: SELENOT

## Ornithine decarboxylase antizyme 1
Genes: OAZ1

## Domain of unknown function DUF971
Genes: BBOX1, TMLHE

## Peptidase M54, archaemetzincin
Genes: AMZ1, AMZ2

## Peptidase C1A, propeptide
Genes: CTSB

## Protein S100-A16
Genes: S100A16

## Rabaptin-5beta
Genes: RABEP2

## Vasopressin V1B receptor
Genes: AVPR1B

## Na+/H+ exchanger, isoform 1 (NHE1)
Genes: SLC9A1

